# glycolipid metabolic process

Organism: Homo sapiens
Source: Harmonizome dataset GO Biological Process Annotations 2025
Set type: biological process
Association: gene-biological process associations from curated gene annotations
Measurement: association by literature curation

The chemical reactions and pathways involving glycolipids, a class of 1,2-di-O-acylglycerols joined at oxygen 3 by a glycosidic linkage to a carbohydrate part (usually a mono-, di- or tri-saccharide). Some substances classified as bacterial glycolipids have the sugar group acylated by one or more fatty acids and the glycerol group may be absent. (Gene Ontology, GO_0006664)

Genes (17):
ABCA2, B3GNT5, B4GALNT1, FUCA1, FUT2, GBGT1, NAGA, PGAP3, PIGW, SCCPDH, ST3GAL2, ST3GAL4, ST3GAL6, ST6GALNAC3, ST6GALNAC4, ST6GALNAC6, ST8SIA6

Link: http://amigo.geneontology.org/amigo/term/GO:0006664
